# transmembrane transporter binding

Organism: Rattus norvegicus
Source: Gene Ontology annotations
Aspect: molecular function
Evidence codes: IBA biological aspect of ancestor; IDA direct assay; IEA electronic annotation; IMP mutant phenotype; IPI physical interaction; ISO sequence orthology; ISS sequence or structural similarity

Binding to a transmembrane transporter, a protein or protein complex that enables the transfer of a substance, usually a specific substance or a group of related substances, from one side of a membrane to the other.

Genes annotated directly (69):
- AABR07013776.1: enables, IEA
- Akap6 (A-kinase anchoring protein 6): enables, IPI with Ryr2 (occurs in heart) PMID:11590243; IDA (occurs in regular ventricular cardiac myocyte) PMID:9679148; IEA; ISO
- Ank3 (ankyrin 3): enables, IPI with Scn5a (part of positive regulation of sodium ion transport) PMID:15579534; IPI with UniProtKB:Q14524 (part of positive regulation of sodium ion transport) PMID:15579534; IPI with UniProtKB:O43526 PMID:16525039; IBA; 2 more
- Arl6ip5 (ARF like GTPase 6 interacting protein 5): enables, IDA PMID:11242046
- Arrb1 (arrestin, beta 1): enables, IPI with Trpv4 PMID:20650893
- Cabp1 (calcium binding protein 1): enables, IPI with Cacna1c PMID:17224447
- Cacna1c (calcium voltage-gated channel subunit alpha1 C): enables, IPI with UniProtKB:A0A8I3MT21 PMID:11576544; IPI with UniProtKB:P11716 PMID:11576544
- Calm1 (calmodulin 1): enables, IDA PMID:15628869; IDA PMID:23109337; IEA; ISO
- Calm2 (calmodulin 2): enables, IDA PMID:15628869; IDA PMID:23109337; IEA; ISO
- Calm3 (calmodulin 3): enables, IDA PMID:15628869; IDA PMID:23109337; IEA; ISO
- Camk2d (calcium/calmodulin-dependent protein kinase II delta): enables, IPI with UniProtKB:E9Q401 (occurs in cardiac ventricle) PMID:12676814; IDA PMID:18205403; ISO
- Casr (calcium-sensing receptor): enables, IPI with Kcnj10 PMID:21084311
- Cav1 (caveolin 1): enables, IPI with Kcnh2 (occurs in myocardium of ventricle) PMID:18923542; IBA; ISO
- Cav3 (caveolin 3): enables, IPI with Kcnh2 (occurs in regular ventricular cardiac myocyte) PMID:22879586; IBA; IEA; ISO
- Cbarp (CACN subunit beta associated regulatory protein): enables, IEA; IBA; ISO
- Cntnap2 (contactin associated protein 2): enables, IPI with Kcna2, Kcnab2 PMID:10624965
- Crbn (cereblon): enables, IPI with Kcnma1 PMID:16045448
- Dlg1 (discs large MAGUK scaffold protein 1): enables, IPI with Kcnj12 PMID:11181181; IPI with RGD:62261 PMID:11181181; IPI with RGD:733316 PMID:11181181; IPI with Kcnd2, Kcnd3 PMID:19213956; 1 more
- Dynlt1 (dynein light chain Tctex-type 1): enables, IPI with RGD:1347795 PMID:15768038
- Eif3e (eukaryotic translation initiation factor 3 subunit E): enables, IPI with Cacna1c PMID:23737983
- Epn1 (Epsin 1): enables, IPI with Kcnh1 PMID:10559257
- Fgf12 (fibroblast growth factor 12): enables, IPI with Scn11a PMID:12401812; IPI with Scn5a PMID:12401812; IPI with UniProtKB:Q14524 PMID:12401812
- Fgf13 (fibroblast growth factor 13): enables, ISS; IEA; ISO
- Gstm7 (glutathione S-transferase, mu 7): enables, IEA
- Hap1 (huntingtin-associated protein 1): enables, IDA PMID:12873381
- Hsp90aa1 (heat shock protein 90 alpha family class A member 1): enables, IPI with Kcnj11 PMID:20427569
- Hsp90ab1 (heat shock protein 90 alpha family class B member 1): enables, IPI with Kcnj11 PMID:20427569
- Itpr1 (inositol 1,4,5-trisphosphate receptor, type 1): enables, IPI with Ano1 PMID:23982204
- Kcnab1 (potassium voltage-gated channel subfamily A regulatory beta subunit 1): enables, IPI with Kcna2 PMID:8756417; IPI with Kcnab2 PMID:8756417; IBA
- Kcnab2 (potassium voltage-gated channel subfamily A regulatory beta subunit 2): enables, IPI with Kcna2 PMID:8756417; IPI with Kcnab1 PMID:8756417; IBA
- Kcnb1 (potassium voltage-gated channel subfamily B member 1): enables, IPI with UniProtKB:Q63099 PMID:20202934; IEA; ISO
- Kcnb2 (potassium voltage-gated channel subfamily B member 2): enables, IPI with Kcnb1 PMID:20202934
- Kcnc1 (potassium voltage-gated channel subfamily C member 1): enables, IPI with Kcnc2 PMID:10482766; IEA; ISO
- Kcnc2 (potassium voltage-gated channel subfamily C member 2): enables, IPI with Kcnc1 PMID:10482766; ISO
- Kcne1 (potassium voltage-gated channel subfamily E regulatory subunit 1): enables, IPI with Kcnb1 PMID:19219384; IBA
- Kcne2 (potassium voltage-gated channel subfamily E regulatory subunit 2): enables, IDA PMID:10219239; IPI with Kcnb1 PMID:19219384; IBA; ISO
- Kcne3 (potassium voltage-gated channel subfamily E regulatory subunit 3): enables, IPI with Kcnb1 PMID:12954870; IPI with Kcnc1 PMID:12954870; IBA
- Kcnh1 (potassium voltage-gated channel subfamily H member 1): enables, IPI with Kcnh5 PMID:25008323
- Kcnh5 (potassium voltage-gated channel subfamily H member 5): enables, IPI with Kcnh1 PMID:25008323
- Kcnip1 (potassium voltage-gated channel interacting protein 1): enables, IPI with Kcnd1 PMID:20849929; IPI with Kcnd2 PMID:20849929; IPI with Kcnd3 PMID:20849929; IBA
- Kcnip3 (potassium voltage-gated channel interacting protein 3): enables, IPI with Kcnd2 PMID:21147063; IPI with Kcnd3 PMID:21147063
- Kcnj11 (potassium inwardly-rectifying channel, subfamily J, member 11): enables, IPI with RGD:728331 PMID:14672537; ISO
- Kcnq3 (potassium voltage-gated channel subfamily Q member 3): enables, IPI with RGD:736658 PMID:24333508
- Nherf1 (NHERF family PDZ scaffold protein 1): enables, IPI with Asic3 PMID:16234233
- Nos1 (nitric oxide synthase 1): enables, IPI with UniProtKB:Q14524 PMID:18591664
- Nptn (neuroplastin): enables, IPI with Gabrb2 PMID:22389504
- Panx1 (Pannexin 1): enables, IPI with P2rx7 PMID:19416975
- Pias3 (protein inhibitor of activated STAT, 3): enables, IDA PMID:9565597
- Ppm1a (protein phosphatase, Mg2+/Mn2+ dependent, 1A): enables, IDA (has input UniProtKB:P27884) PMID:15728831
- Ppp1r9a (protein phosphatase 1, regulatory subunit 9A): enables, IPI with Trpc5 PMID:16025302
- Ppp1r9b (protein phosphatase 1, regulatory subunit 9B): enables, IPI with Trpc5 PMID:16025302
- Ppp2ca (protein phosphatase 2 catalytic subunit alpha): enables, IPI with Cacna1c PMID:10984483; IPI with Cacna1a PMID:15728831; IPI with Cacna1b PMID:15728831
- Ppp2cb (protein phosphatase 2 catalytic subunit beta): enables, IPI with Cacna1c PMID:16519540
- Prnp (prion protein): enables, IPI with Kcnk2 PMID:16750514
- Pycard (PYD and CARD domain containing): enables, IPI with P2rx7 PMID:19416975
- Rapgef3 (Rap guanine nucleotide exchange factor 3): enables, IPI with Abcc9 PMID:19491242
- Rasa1 (RAS p21 protein activator 1): enables, IPI with Anxa6 PMID:10708762
- Rbp2 (retinol binding protein 2): enables, IPI with UniProtKB:P97445 PMID:31848688
- Sh3gl1 (SH3 domain containing GRB2 like 1, endophilin A2): enables, IMP PMID:22750032; IPI with RGD:1347795 PMID:22961472
- Sh3gl2 (SH3 domain containing GRB2 like 2, endophilin A1): enables, IPI with RGD:1347795 PMID:22961472
- Snap25 (synaptosome associated protein 25): enables, IPI with Kcnb1 PMID:19077057
- Src (SRC proto-oncogene, non-receptor tyrosine kinase): enables, IPI with Hsf2 PMID:11834728; IPI with Kcnq3 PMID:15304482; ISO
- Stk39 (serine threonine kinase 39): enables, IPI with UniProtKB:P55011 (has input Slc12a2) PMID:12740379; IEA; ISO
- Stx1a (syntaxin 1A): enables, IPI with Kcnb1 PMID:17301173; IPI with Kcnb1 PMID:18167541; IPI with Kcnb1 PMID:19077057; IPI with Kcnb1 PMID:20484665
- Tjp1 (tight junction protein 1): enables, IPI with Gja1 PMID:15980428
- Tjp2 (tight junction protein 2): enables, IPI with Gja1 PMID:15980428
- Tp53 (tumor protein p53): enables, IPI with Xpo1 PMID:27013579
- Vamp2 (vesicle-associated membrane protein 2): enables, IPI with Kcnb1 PMID:19077057; IPI with Kcnb1 PMID:19690160
- Ywhaq (tyrosine 3-monooxygenase/tryptophan 5-monooxygenase activation protein, theta): enables, IPI with Kcnh1 PMID:22911758

Genes annotated directly: enables, IBA; ISO (9):
Fhl1, Gopc, Kcne4, Lrrc38, Lrrc55, S100a10, Scn4b, Tcaf1, Tcaf2

Genes annotated directly: enables, IEA; ISO (29):
Grina, Kcnip2, Stac, Kcng4, Actn2, Lrrk2, Mastl, Tspo, Scn10a, Ank2, Tspan18, Cdh5, Flna, Snta1, Abcc8, Actn3, Pln, Ywhah, Cabp4, Pkd2l1, Negr1, Ap2m1, Pkd1, Nedd4l, Cherp,
Fyn, Lyn, Scn7a, Wnk3

Genes annotated directly: enables, ISO (57):
Abcc9, Actn1, Actn4, Agrn, Akap9, Atp1a1, Atp2a2, Atp2a3, Bag2, Bak1, Cib1, Ctnnb1, Diaph1, Dpp10, Fkbp1a, Fkbp1b, Fmr1, Fxyd7, Gpd1l, Gstm2, Homer1, Hrc, Htt, Id2, Itpr2,
Kcnq1, Lrrc52, Mpp2, Mtor, Nedd4, Oxsr1, Pacs1, Pde4b, Pde4d, Pgk1, Pkd1l3, Prkcsh, Rem1, Rims1, Ryr2, Scn5a, Slc5a3, Slc8a1, Smim26, Tcap, Tf, Tlk2, Tmem74, Trappc2, Trdn,
Trpc1, Vdac1, Wwp2, Yes1, Ywhae, Ywhaz, Zfas1

Genes annotated directly: enables, IBA; IEA; ISO (7):
- Herpud1 (homocysteine inducible ER protein with ubiquitin like domain 1)
- Kcne5 (potassium voltage-gated channel subfamily E regulatory subunit 5)
- Lrrc26 (leucine rich repeat containing 26)
- Pirt (phosphoinositide-interacting regulator of transient receptor potential channels)
- Rangrf (RAN guanine nucleotide release factor)
- Rnf207 (ring finger protein 207)
- Scn3b (sodium voltage-gated channel beta subunit 3)

Genes annotated directly: enables, IBA (6):
Ank1 Fam115e Fhl4 Kcnab3 Lrg1 Scn1b

Genes annotated directly: enables, ISS; ISO (4):
- Rims2 (regulating synaptic membrane exocytosis 2)
- Rims3 (regulating synaptic membrane exocytosis 3)
- Rims4 (regulating synaptic membrane exocytosis 4)
- Usp10 (ubiquitin specific peptidase 10)

Identifier: GO:0044325
Parent terms: is a protein binding
